adipose tissue development (GO:0060612)
Homo sapiens, miEAA, GO Annotations indirect mature

microRNAs (319):
hsa-let-7c-5p, hsa-miR-1-3p, hsa-miR-101-3p, hsa-miR-106a-5p, hsa-miR-106b-5p, hsa-miR-1200, hsa-miR-1224-5p, hsa-miR-1228-3p, hsa-miR-1236-3p, hsa-miR-124-3p, hsa-miR-1249-5p, hsa-miR-125a-3p, hsa-miR-126-5p, hsa-miR-1266-5p, hsa-miR-127-3p, hsa-miR-127-5p, hsa-miR-1270, hsa-miR-1273h-5p, hsa-miR-1277-5p, hsa-miR-128-3p, hsa-miR-1284, hsa-miR-129-5p, hsa-miR-1296-3p, hsa-miR-1306-5p, hsa-miR-1343-5p,
hsa-miR-140-3p, hsa-miR-142-5p, hsa-miR-143-3p, hsa-miR-148b-3p, hsa-miR-149-3p, hsa-miR-149-5p, hsa-miR-152-5p, hsa-miR-155-5p, hsa-miR-16-5p, hsa-miR-17-5p, hsa-miR-182-3p, hsa-miR-183-3p, hsa-miR-185-5p, hsa-miR-186-3p, hsa-miR-186-5p, hsa-miR-188-5p, hsa-miR-1908-5p, hsa-miR-190a-3p, hsa-miR-196a-5p, hsa-miR-196b-5p, hsa-miR-1972, hsa-miR-20a-5p, hsa-miR-20b-5p, hsa-miR-21-5p, hsa-miR-210-5p,
hsa-miR-211-3p, hsa-miR-2114-5p, hsa-miR-214-3p, hsa-miR-215-3p, hsa-miR-218-2-3p, hsa-miR-218-5p, hsa-miR-22-3p, hsa-miR-223-3p, hsa-miR-2276-5p, hsa-miR-23a-3p, hsa-miR-24-3p, hsa-miR-2681-3p, hsa-miR-26a-5p, hsa-miR-26b-5p, hsa-miR-30a-3p, hsa-miR-30b-3p, hsa-miR-30c-1-3p, hsa-miR-30c-2-3p, hsa-miR-30e-5p, hsa-miR-3144-5p, hsa-miR-3150a-3p, hsa-miR-3150b-3p, hsa-miR-3156-5p, hsa-miR-3175, hsa-miR-3179,
hsa-miR-3180, hsa-miR-3180-3p, hsa-miR-3183, hsa-miR-3184-5p, hsa-miR-3187-3p, hsa-miR-3189-3p, hsa-miR-3190-3p, hsa-miR-3191-3p, hsa-miR-3196, hsa-miR-32-3p, hsa-miR-3202, hsa-miR-320a-3p, hsa-miR-320b, hsa-miR-320c, hsa-miR-320d, hsa-miR-324-5p, hsa-miR-330-3p, hsa-miR-335-5p, hsa-miR-33a-5p, hsa-miR-33b-5p, hsa-miR-340-5p, hsa-miR-34a-5p, hsa-miR-3612, hsa-miR-3613-5p, hsa-miR-3616-5p,
hsa-miR-3658, hsa-miR-3660, hsa-miR-3663-5p, hsa-miR-3667-5p, hsa-miR-3672, hsa-miR-3689a-3p, hsa-miR-3689b-3p, hsa-miR-3689c, hsa-miR-3692-3p, hsa-miR-371b-5p, hsa-miR-373-5p, hsa-miR-375-3p, hsa-miR-377-5p, hsa-miR-378a-5p, hsa-miR-3913-3p, hsa-miR-3915, hsa-miR-3926, hsa-miR-3928-3p, hsa-miR-3934-3p, hsa-miR-3941, hsa-miR-410-3p, hsa-miR-423-5p, hsa-miR-4256, hsa-miR-4270, hsa-miR-4273,
hsa-miR-4284, hsa-miR-4286, hsa-miR-4287, hsa-miR-4306, hsa-miR-432-3p, hsa-miR-432-5p, hsa-miR-4422, hsa-miR-4426, hsa-miR-4429, hsa-miR-4435, hsa-miR-4441, hsa-miR-4452, hsa-miR-4460, hsa-miR-4469, hsa-miR-4476, hsa-miR-4481, hsa-miR-4482-3p, hsa-miR-4491, hsa-miR-4494, hsa-miR-4510, hsa-miR-4518, hsa-miR-4524a-3p, hsa-miR-4526, hsa-miR-4531, hsa-miR-455-3p,
hsa-miR-4635, hsa-miR-4639-5p, hsa-miR-4644, hsa-miR-4645-5p, hsa-miR-4647, hsa-miR-4652-5p, hsa-miR-4657, hsa-miR-466, hsa-miR-4662a-5p, hsa-miR-4662b, hsa-miR-4670-3p, hsa-miR-4672, hsa-miR-4673, hsa-miR-4676-5p, hsa-miR-4677-5p, hsa-miR-4680-5p, hsa-miR-4685-3p, hsa-miR-4688, hsa-miR-4689, hsa-miR-4691-5p, hsa-miR-4694-3p, hsa-miR-4699-3p, hsa-miR-4701-5p, hsa-miR-4705, hsa-miR-4706,
hsa-miR-4716-5p, hsa-miR-4723-3p, hsa-miR-4727-3p, hsa-miR-4728-5p, hsa-miR-4731-3p, hsa-miR-4745-5p, hsa-miR-4747-5p, hsa-miR-4749-3p, hsa-miR-4749-5p, hsa-miR-4755-3p, hsa-miR-4770, hsa-miR-4780, hsa-miR-4781-3p, hsa-miR-4784, hsa-miR-4795-3p, hsa-miR-4797-5p, hsa-miR-4801, hsa-miR-4803, hsa-miR-489-3p, hsa-miR-491-3p, hsa-miR-491-5p, hsa-miR-499b-5p, hsa-miR-5007-5p, hsa-miR-5011-5p, hsa-miR-5192,
hsa-miR-5196-5p, hsa-miR-519d-3p, hsa-miR-520d-5p, hsa-miR-524-3p, hsa-miR-524-5p, hsa-miR-525-3p, hsa-miR-526b-3p, hsa-miR-526b-5p, hsa-miR-548ag, hsa-miR-548ai, hsa-miR-548ao-3p, hsa-miR-548as-3p, hsa-miR-548ba, hsa-miR-548p, hsa-miR-548s, hsa-miR-552-3p, hsa-miR-5581-3p, hsa-miR-5586-3p, hsa-miR-5590-3p, hsa-miR-5692a, hsa-miR-5692b, hsa-miR-5692c, hsa-miR-5693, hsa-miR-570-5p, hsa-miR-573,
hsa-miR-575, hsa-miR-576-3p, hsa-miR-578, hsa-miR-583, hsa-miR-588, hsa-miR-597-3p, hsa-miR-6086, hsa-miR-6088, hsa-miR-6090, hsa-miR-6127, hsa-miR-6129, hsa-miR-6130, hsa-miR-6131, hsa-miR-6133, hsa-miR-615-3p, hsa-miR-616-5p, hsa-miR-620, hsa-miR-623, hsa-miR-625-3p, hsa-miR-642a-5p, hsa-miR-6499-3p, hsa-miR-650, hsa-miR-6505-5p, hsa-miR-6507-3p, hsa-miR-6513-3p,
hsa-miR-655-5p, hsa-miR-656-3p, hsa-miR-663a, hsa-miR-6719-3p, hsa-miR-6729-3p, hsa-miR-6730-3p, hsa-miR-6731-5p, hsa-miR-6739-3p, hsa-miR-6743-5p, hsa-miR-6749-3p, hsa-miR-6754-5p, hsa-miR-6758-5p, hsa-miR-6763-5p, hsa-miR-6769b-3p, hsa-miR-6773-3p, hsa-miR-6777-5p, hsa-miR-6779-5p, hsa-miR-6780a-3p, hsa-miR-6780a-5p, hsa-miR-6780b-3p, hsa-miR-6785-5p, hsa-miR-6787-5p, hsa-miR-6788-3p, hsa-miR-6788-5p, hsa-miR-6790-3p,
hsa-miR-6792-3p, hsa-miR-6797-5p, hsa-miR-6801-3p, hsa-miR-6807-5p, hsa-miR-6810-3p, hsa-miR-6810-5p, hsa-miR-6813-3p, hsa-miR-6816-5p, hsa-miR-6817-3p, hsa-miR-6821-3p, hsa-miR-6825-5p, hsa-miR-6832-5p, hsa-miR-6833-5p, hsa-miR-6835-3p, hsa-miR-6856-5p, hsa-miR-6858-3p, hsa-miR-6858-5p, hsa-miR-6864-3p, hsa-miR-6866-3p, hsa-miR-6867-3p, hsa-miR-6872-3p, hsa-miR-6873-3p, hsa-miR-6876-5p, hsa-miR-6878-5p, hsa-miR-6881-3p,
hsa-miR-6883-5p, hsa-miR-6888-5p, hsa-miR-6889-5p, hsa-miR-6892-3p, hsa-miR-7110-3p, hsa-miR-7111-3p, hsa-miR-7113-3p, hsa-miR-7156-5p, hsa-miR-767-3p, hsa-miR-7843-3p, hsa-miR-7856-5p, hsa-miR-8055, hsa-miR-8085, hsa-miR-887-5p, hsa-miR-891a-3p, hsa-miR-9-5p, hsa-miR-93-5p, hsa-miR-939-5p, hsa-miR-9500
